Kinase: CDK1-CCNB1
Species: Homo sapiens
Database: PTMsigDB
Category: kinase substrate sites from in vitro kinase-to-phosphosite screens

Substrates and sites (204):
- ABCF1: S22
- ACIN1: T254
- ACLY (ATP citrate lyase): S481
- ACOX1: S26
- ADD1: S465
- AFAP1 (actin filament associated protein 1): S264
- AHNAK: S41
- APC: S999
- ARHGEF16: S191
- ARID1A: S363
- ATF7: T51
- ATP1A1: S722; S228
- BAG6: S1147
- C9JZU6: T11
- CAMSAP1: S285
- CAMSAP2: S1292
- CAPZB: S207
- CARHSP1: S41
- CARS1: S102
- CASC3: S265
- CD2BP2: S194
- CDC5L: T385; T396
- CDCA7L (cell division cycle associated 7 like): T83
- CDK1: T161
- CELF1 (CUGBP Elav-like family member 1): S161
- CEP170: S1529
- CHERP: S815
- CLASP1: T1071
- CLNS1A: T223
- CNOT12: S494
- CPSF7: S196
- CTSB: S216
- DBNL: S232
- DCP1A: S485
- DCTPP1: S85
- DDX21: T315
- DNMT1: S378
- DPF2: T176
- DTL: T429
- DUT: S99
- DYNC1LI1: S207
- DYNC1LI2 (dynein cytoplasmic 1 light intermediate chain 2): S117
- EEF2: S595
- EIF2B4: T85
- EIF3D: S259
- EIF4A2: T159
- EML4: S146
- ENO1: T100
- EPRS1: S886; T737; T898
- FAM120A: T945
- FASN: S286; T2204
- FKBP4 (FKBP prolyl isomerase 4): S26
- FLAD1: S466
- FLII (FLII actin remodeling protein): S801
- FLNA: S1533; S2311; S2319; S1630
- FXR2: S542
- GAPVD1 (GTPase activating protein and VPS9 domains 1): S466; T470
- GIGYF2: S189
- GIT1: S362
- GOLGA4: T31
- GPS1: S470
- GRIPAP1: S624
- GTF2I: S210
- GYS1: S663
- H1-4: T18
- HEXIM2: S69; S71
- HNRNPD: S190; T193
- HNRNPK: S260
- HNRNPL: S101
- HNRNPU: S252
- HNRNPUL1: S398
- HSP90B1: S552
- HSPA4: S408
- HSPA8 (heat shock protein family A (Hsp70) member 8): S85
- HSPD1: S247; S70
- ILKAP: S13
- INO80B: S63
- IRF2BP2: S175
- JPT2: S75; S97
- KIF21A: S1239
- KNOP1: S42
- KPNA2: S62
- LARS1: S396
- LASP1: T104
- LDHA (lactate dehydrogenase A): S310
- LIMCH1: T56
- LMNA: S390
- LMNB1 (lamin B1): S23; T20; T575
- LMO7 (LIM domain 7): S345
- LRRFIP1: S677
- MACF1: S2956
- MAP4: T571
- MAPK1IP1L: S15
- MARCKS: S26; S27
- MCM2: S27
- MCM3 (minichromosome maintenance complex component 3): T722
- MDC1: S780; T150
- MED1: S1479
- MPZL1: S86
- MSH6 (mutS homolog 6): S292
- MTA2 (metastasis associated 1 family member 2): S435
- MTRR: S171
- MYBBP1A: S11; S1163
- NAP1L1 (nucleosome assembly protein 1 like 1): T62
- NAP1L4: S54; T51
- NCAPH: S81
- NDRG3: S252; S272
- NEK9: S29; S868; S869
- NFIC: S304
- NHERF1: S280
- NIBAN2: S628; S633
- NOP14 (NOP14 nucleolar protein): S96
- NOP58: S514
- NPM1 (nucleophosmin 1): S70
- NSFL1C: S272
- NUCKS1: S214
- NUCLEOLIN: S563
- NUMA1 (nuclear mitotic apparatus protein 1): T2000
- OGFR: S378
- OXCT1: S170
- OXSR1: S359
- PABIR1 (PP2A Aalpha (PPP2R1A) and B55A (PPP2R2A) interacting phosphatase regulator 1): S143; S147
- PABIR2: S119; T112
- PARD3: S728
- PCM1: S69
- PDCD2L: S20
- PDCD6IP: T741
- PDIA6: S245
- PDLIM1: S130; S90
- PDXDC1: T600
- PFKM (phosphofructokinase, muscle): S636
- PHF6: S120; S121
- PI4KB: S258
- PNPT1 (polyribonucleotide nucleotidyltransferase 1): S754
- PPA1: S248; S250
- PPFIBP1: S846
- PPID: S5
- PPP1R14B: S32
- PPP1R35: S47; S52
- PPP4R2: S169
- PPP6R3: T551
- PRDX3: S219; S225
- PRKCSH: S439
- PSMC3: S376
- PSMC5: T101
- PSMD2: S16
- PSMF1: S152; S153
- PTPN2: S304
- QTRT1: S139
- RBM15: S250
- RIF1: S2161
- RPL18: S130
- RPL19: S13
- RPL5: T177
- RPLP2: S17
- RPRD2: S928
- RPS19: S93
- RPS20: T9
- RPS27: S11
- RPS29: S9
- RPS3: S224; T221
- RRM1: S559
- RTN4: S7; S15
- SCFD1: S211
- SCRIB: S1437; S1232; S1448
- SEC16A: S1905
- SF1: S80
- SIPA1L3: S158
- SKIC2: S245
- SMC4: S22
- SNRPC: S17
- SNTB1: S87
- SNW1: S224; S234
- SRRM2: S2694; S1320; S1326; S1552; S2398; T1106
- SRSF9 (serine and arginine rich splicing factor 9): S211; S216
- STMN1: S38
- STUB1: S137
- SVIL: S494
- TACC2: S395; S399
- TERF2IP: S203
- TLK1: S159
- TLN1: S423
- TNPO1: S331
- TNS1: T775
- TNS3: S660
- TRAP1 (TNF receptor associated protein 1): S515
- TRIM28: S756
- TRIOBP (TRIO and F-actin binding protein): S183
- TRIP10 (thyroid hormone receptor interactor 10): T302
- TST: S38
- TTC38: S5
- TUBB: T55
- TWF1: S143
- TXNRD1: T413
- UBR4: S619; S178
- UQCC3: S92
- VIRMA: S1579
- WAPL (WAPL cohesin release factor): S221; S226
- WDR44 (WD repeat domain 44): S27; T94
- WNK1: S1014
- YAP1: S313
- ZC3H18: S613
- ZC3HC1: S335; S344; S370; T387
- ZRANB2: S307
